PMC2789271__F1
Homo sapiens, Harmonizome dataset PFOCR Pathway Figure Associations 2023

Gene selection in the TGFß signaling pathway (Pathway Figure Optical Character Recognition, )

Study: PMC2789271
Link: https://pfocr.wikipathways.org/figures/PMC2789271__F1.html
Set type: pathway

Genes (14):
- SMAD1 (SMAD family member 1)
- SMAD2 (SMAD family member 2)
- SMAD3 (SMAD family member 3)
- SMAD4 (SMAD family member 4)
- SMAD5 (SMAD family member 5)
- SMAD6 (SMAD family member 6)
- SMAD7 (SMAD family member 7)
- TF (transferrin)
- TGFB1 (transforming growth factor beta 1)
- TGFB2 (transforming growth factor beta 2)
- TGFB3 (transforming growth factor beta 3)
- TGFBR1 (transforming growth factor beta receptor 1)
- TGFBR2 (transforming growth factor beta receptor 2)
- TGFBR3 (transforming growth factor beta receptor 3)
